GO term: GPI anchor metabolic process
Species: Xenopus laevis
Database: Gene Ontology annotations
Description: The chemical reactions and pathways involving glycosylphosphatidylinositol anchors, molecular mechanisms for attaching membrane proteins to the lipid bilayer of cell membranes. Structurally they consist of a molecule of phosphatidylinositol to which is linked, via the C-6 hydroxyl of the inositol, a carbohydrate chain. This chain is in turn linked to the protein through an ethanolamine phosphate group, the amino group of which is in amide linkage with the C-terminal carboxyl of the protein chain, the phosphate group being esterified to the C-6 hydroxyl of the terminal mannose of the core carbohydrate chain.
Identifier: GO:0006505
Synonyms: glycosylphosphatidylinositol metabolic process; glycosylphosphatidylinositol metabolism; GPI anchor metabolism
Parent terms: is a glycerophospholipid metabolic process; is a glycolipid metabolic process
Child terms with annotated genes: GPI anchor biosynthetic process (25)
Aspect: biological process
Evidence codes: IEA electronic annotation; ISS sequence or structural similarity

Genes annotated directly (4):
- pigw.S (phosphatidylinositol glycan anchor biosynthesis class W S homeolog): acts upstream of or within, IEA
- pigm.L (phosphatidylinositol glycan anchor biosynthesis class M L homeolog): acts upstream of or within, IEA
- pgap3.L (post-GPI attachment to proteins 3 L homeolog): acts upstream of or within, ISS
- pigx.L (phosphatidylinositol glycan anchor biosynthesis class X L homeolog): acts upstream of or within, IEA

Further genes annotated to more specific terms (21):
- pigb.S (phosphatidylinositol glycan anchor biosynthesis class B S homeolog)
- dpm1.L (dolichyl-phosphate mannosyltransferase polypeptide 1, catalytic subunit L homeolog)
- pigs.L (phosphatidylinositol glycan anchor biosynthesis class S L homeolog)
- pigq.L (phosphatidylinositol glycan anchor biosynthesis class Q L homeolog)
- pigq.S (phosphatidylinositol glycan anchor biosynthesis class Q S homeolog)
- pigk.S (phosphatidylinositol glycan anchor biosynthesis class K S homeolog)
- pigo.L (phosphatidylinositol glycan anchor biosynthesis class O L homeolog)
- pgap2.L (post-GPI attachment to proteins 2 L homeolog)
- dpm1.S (dolichyl-phosphate mannosyltransferase polypeptide 1, catalytic subunit S homeolog)
- pigf.L (phosphatidylinositol glycan anchor biosynthesis class F L homeolog)
- mppe1.L (metallophosphoesterase 1 L homeolog)
- piga.L (phosphatidylinositol glycan anchor biosynthesis class A L homeolog)
- pgap4.L (post-GPI attachment to proteins GalNAc transferase 4 L homeolog)
- pign.S (phosphatidylinositol glycan anchor biosynthesis class N S homeolog)
- pigc.S (phosphatidylinositol glycan anchor biosynthesis class C S homeolog)
- pigg.S (phosphatidylinositol glycan anchor biosynthesis class G S homeolog)
- pigc.L (phosphatidylinositol glycan anchor biosynthesis class C L homeolog)
- pigl.L (phosphatidylinositol glycan anchor biosynthesis class L L homeolog)
- pigf.S (phosphatidylinositol glycan anchor biosynthesis class F S homeolog)
- pigp.L (phosphatidylinositol glycan anchor biosynthesis class P L homeolog)
- pigu.L (phosphatidylinositol glycan anchor biosynthesis class U L homeolog)
